Organism: Homo sapiens
Source: Rat Genome Database disease ontology annotations
Evidence codes: IAGP association of genotype and phenotype; IDA direct assay; ISO sequence orthology; ISS sequence or structural similarity

Genes annotated directly (8):
- ASXL1 (ASXL transcriptional regulator 1): disease progression, IAGP PMID:20880116
- CDKN2B (cyclin dependent kinase inhibitor 2B): IDA PMID:12750705
- CSF3R (colony stimulating factor 3 receptor): disease progression, IAGP PMID:23774674
- EZH2 (enhancer of zeste 2 polycomb repressive complex 2 subunit): severity, IAGP PMID:21339759
- GATA2 (GATA binding protein 2): IAGP from ClinVar PMID:20040766; IAGP from ClinVar PMID:23365458
- KDM6A (lysine demethylase 6A): ISS from MouseDO
- NRAS (NRAS proto-oncogene, GTPase): onset, ISO PMID:26082490
- TET2 (tet methylcytosine dioxygenase 2): IAGP PMID:20693430

Further genes annotated to more specific terms (1):
- PDGFRB (platelet derived growth factor receptor beta)

Disease: chronic myelomonocytic leukemia
A chronic leukemia characterized by monocytosis, increased monocytes in the bone marrow, variable degrees of dysplasia, but an absence of immature granulocytes in the blood.
Identifier: DOID:0080188
Synonyms: chronic myelomonocytic leukemias
Parent terms: is a chronic leukemia; is a myelodysplastic/myeloproliferative neoplasm; is a myeloid leukemia
Child terms with annotated genes: myeloproliferative disorder with eosinophilia (1)
